Phenotype: Thymoma
Species: Homo sapiens
Database: Human Phenotype Ontology gene annotations
Description: A tumor originating from the epithelial cells of the thymus.
Identifier: HP:0100522
Parent terms: is a Neoplasm of the thymus

Genes with this phenotype in their diseases (3):
- MEN1 (menin 1): Multiple endocrine neoplasia type 1 (ORPHA:652, very rare)
- CDKN1B (cyclin dependent kinase inhibitor 1B): Multiple endocrine neoplasia type 1 (ORPHA:652, very rare); Multiple endocrine neoplasia type 4 (ORPHA:276152, very rare)
- CDKN2B (cyclin dependent kinase inhibitor 2B): Multiple endocrine neoplasia type 1 (ORPHA:652, very rare)
